Organism: Gallus gallus
Source: Gene Ontology annotations
Aspect: cellular component
Evidence codes: IEA electronic annotation

Genes annotated directly (1):
- LAMA1 (laminin subunit alpha 1): part of, IEA

GO term: laminin-121 trimer
A laminin complex composed of alpha1, beta2 and gamma1 polypeptide chains.
Identifier: GO:0005608
Synonyms: laminin-121 complex; laminin-3 complex
Parent terms: is a laminin trimer
